GO0000786 nucleosome
Mus musculus, miEAA, miRWalk GO mature

microRNAs (6):
mmu-miR-9-5p, mmu-miR-541-5p, mmu-miR-122-5p, mmu-miR-26a-5p, mmu-miR-24-3p, mmu-miR-7b-5p
